# positive regulation of cytosolic calcium ion concentration involved in egg activation

Organism: Macaca mulatta
Source: Gene Ontology annotations
Aspect: biological process
Evidence codes: IBA biological aspect of ancestor; IEA electronic annotation

The process that increases the concentration of calcium ions in the cytosol after fertilization or the physiological activation of an egg.

Genes annotated directly (1):
- PLCZ1 (phospholipase C zeta 1): involved in, IBA; IEA

Identifier: GO:0060470
Synonyms: elevation of cytosolic calcium ion concentration involved in egg activation
Parent terms: is a positive regulation of cytosolic calcium ion concentration; part of egg activation
